# PMC11801220-NIHMS2038999-supplement-16.xlsx-Exc-PBX3-gene_PBX3

Organism: Homo sapiens
Source: Harmonizome dataset Rummagene Transcription Factor Associations 2026
Set type: transcription factor
Association: gene-transcription factor associations from automated text-mining of biomedical literature
Measurement: association by text-mining

Genes (271):
ACOT7, ACSL3, ADAMTSL1, ADGRL3, ADRA2A, AHI1, AKAP12, ANK1, ANKFN1, ANTXR1, ANTXR2, ARHGAP18, ARHGAP6, ARL15, ATP1B3, ATP6V0A1, ATRNL1, B3GALT1, BCL2, BDNF, C1orf21, C8orf34, CA10, CACNA1C, CACNA2D3,
CAPN1, CAPN15, CBARP, CCDC85A, CCSER1, CDH18, CDH23, CDH4, CDH8, CENPT, CFAP58, CHRM3, CHST8, CNKSR2, CNTFR, COL1A2, COPA, CPM, CPNE5, CSMD1, CTNND2, CTTNBP2, CUX2, DAAM1, DACH1,
DCN, DDHD1, DISC1, DLGAP1, DOCK4, DOCK8, EBF1, EBF2, ECHDC2, EDNRB, ENC1, EPHA8, ERBB4, FAF1, FAM219A, FAM43A, FARP1, FAT3, FBXL17, FNBP1L, FREM1, FRMD4B, GABRB3, GALNT14, GALNTL6,
GATAD2B, GDA, GFRA2, GLRA1, GLRA2, GPC5, GPM6A, GPR158, GRIA1, GRIA2, GRIK1, GRIK2, GRIN2A, GRIP2, GRM1, GRM3, GRM7, HCN1, HLF, HOMER1, HPCA, HS3ST4, IGSF3, IGSF9B, ITGA7,
ITPR1, KAZN, KCND3, KCNIP1, KCNIP4, KCNQ5, KCTD8, KDM4C, KIF13B, KIF21A, KIRREL1, KIRREL3, LDB2, LHFPL3, LIMA1, LIMK1, LIN28B, LRFN2, LUZP2, LYPD6, MAP2K3, MAP2K4, MCTP1, MDGA1, MDGA2,
MEIS2, MGAT4C, MGAT5B, MGLL, MMP17, MROH1, MYO5B, NAV3, NCAM1, NDEL1, NDFIP1, NDST3, NFASC, NFIA, NFIX, NMD3, NOTCH2, NPPC, NRG3, NRP1, NRXN3, NTM, NTNG1, NWD2, NXPH1,
OLFM1, OPHN1, OSBPL8, P3H1, PARD3, PARM1, PASK, PAX2, PBX3, PCBP3, PCDH15, PCSK2, PDCD4, PDE11A, PDE3A, PDE4B, PDE9A, PDZRN3, PEAK1, PFKP, PHF3, PID1, PLAT, PLCB1, PLCE1,
PLD5, PLEKHG5, POLE, PPP1R13B, PRDM8, PRICKLE2, PRUNE2, PTCHD1, PTDSS1, PTGER4, PTGFRN, PTPN5, PTPRD, PTPRK, PTPRO, PXYLP1, PYGB, RAB3C, RASAL2, RBFOX1, RBMS3, RFX8, RGL1, RGS6, RHOJ,
RNF152, ROR1, RORA, RORB, RUNX1T1, RYR3, SATB2, SCN9A, SDK1, SEMA6D, SEZ6L, SH3RF1, SHISA9, SKAP1, SLC1A2, SLC24A2, SLC35F4, SLC38A1, SLC47A1, SLC5A8, SLC9A9, SLIT2, SLTM, SNAP25, SNX24,
SNX25, SORCS3, SOX5, SPOCK1, SPRED2, SPSB4, SPTAN1, SSBP2, ST6GALNAC5, STAC2, STIM1, STK32A, STK40, STX4, SV2B, SYT1, SYT10, SYT7, TACR1, TCF12, TCF4, TET3, THSD7B, TLN2, TMEFF2,
TMEM164, TMEM255A, TMEM65, TMX3, TNFRSF21, TRPM3, TRPV3, TSHZ2, TSPAN18, UNC5C, UNC5D, VWC2, WDR11, WDR37, WIPF3, XKR6, ZFPM2, ZMAT4, ZMYND8, ZNF462, ZNF804B

Study: PMC11801220
